'de novo' CTP biosynthetic process
Pseudomonas aeruginosa PAO1, Gene Ontology annotations

The chemical reactions and pathways resulting in the formation of cytidine 5'-triphosphate (CTP) from simpler components.

Identifier: GO:0044210
Synonyms: 'de novo' cytidine 5'-triphosphate biosynthetic process
Parent terms: is a CTP biosynthetic process
Aspect: biological process
Evidence codes: IEA electronic annotation

Genes annotated directly (3):
- pyrG (CTP synthetase): involved in, IEA
- pyrH (uridylate kinase): involved in, IEA
- PA2268 (hypothetical protein): involved in, IEA
